# Arcus Senilis

Organism: Homo sapiens
Source: Harmonizome dataset DisGeNET Gene-Disease Associations
Set type: disease
Association: gene-disease associations curated from genetic association studies
Measurement: genetic association by data aggregation from genome-wide association and other genetic association studies

OMIM mapping confirmed by DO. [SN]. (Human Disease Ontology, DOID_11342)

Genes (12):
- LCAT (lecithin-cholesterol acyltransferase)
- SLC29A3 (solute carrier family 29 member 3)
- APOB (apolipoprotein B)
- KERA (keratocan)
- APOA2 (apolipoprotein A2)
- GHR (growth hormone receptor)
- EPHX2 (epoxide hydrolase 2)
- PPP1R17 (protein phosphatase 1 regulatory subunit 17)
- APOE (apolipoprotein E)
- LDLR (low density lipoprotein receptor)
- CHRDL1 (chordin like 1)
- ALDH18A1 (aldehyde dehydrogenase 18 family member A1)

Link: https://www.disgenet.org/browser/0/1/0/C0003742
